Gene list: SLC25A13
Species: Homo sapiens
Database: Harmonizome dataset Pathway Commons Protein-Protein Interactions
Description: solute carrier family 25 (aspartate/glutamate carrier), member 13. This gene is a member of the mitochondrial carrier family. The encoded protein contains four EF-hand Ca(2+) binding motifs in the N-terminal domain, and localizes to mitochondria. The protein catalyzes the exchange of aspartate for glutamate and a proton across the inner mitochondrial membrane, and is stimulated by calcium on the external side of the inner mitochondrial membrane. Mutations in this gene result in citrullinemia, type II. Multiple transcript variants encoding different isoforms have been found for this gene. [provided by RefSeq, May 2009] (NCBI Entrez Gene Database, 10165)
Link: http://www.ncbi.nlm.nih.gov/gene/10165
Set type: interacting protein
Association: protein-protein associations from low-throughput or high-throughput protein-protein interaction data
Measurement: association by data aggregation

Genes (1608):
AARS1, AARS2, AASDHPPT, AASS, ABCB7, ABCD1, ABCD3, ABCE1, ABHD12, ABRAXAS1, ABRAXAS2, ACAD9, ACADM, ACADVL, ACLY, ACOT8, ACOT9, ACTA2, ACTB, ACTBL2, ACTG1, ACTG2, ACTL6A, ACTN1, ACTN2,
ACTN3, ACTN4, ADK, ADRA1B, ADRB2, ADRM1, AFG3L2, AGA, AGER, AGK, AGO1, AGO2, AGO3, AGO4, AGPAT5, AHCY, AHCYL1, AHCYL2, AHNAK, AHSA1, AHSG, AIFM1, AIMP1, AKAP8, AKAP8L,
ALAD, ALB, ALDH18A1, ALDH1B1, ALDH1L2, ALDH2, ALDH3A2, ALDOA, ALG1, ALYREF, AMBRA1, AMPD1, AMPD3, ANAPC1, ANXA1, ANXA3, ANXA5, AP1B1, AP1G1, AP1M1, AP2B1, AP2M1, AP3B1, AP3M1, AP4E1,
APEH, APMAP, APOA1, APOA2, APOA4, APOBEC3B, APOC1, APOC2, APOC3, APOE, ARAP1, ARCN1, ARF1, ARF4, ARHGAP12, ARHGAP20, ARHGAP4, ARHGEF2, ARHGEF7, ARL1, ARL8A, ASAP1, ASAP2, ASB8, ASPH,
ASPRV1, ASS1, ATAD1, ATAD3A, ATAD3B, ATAD3C, ATF2, ATG2A, ATG3, ATG4A, ATG4B, ATG7, ATL3, ATM, ATP1A1, ATP1A2, ATP1A3, ATP1A4, ATP1B3, ATP2A1, ATP2A2, ATP2A3, ATP2B1, ATP2B2, ATP2B3,
ATP2B4, ATP4A, ATP5F1A, ATP5F1B, ATP5F1C, ATP5F1D, ATP5ME, ATP5MF, ATP5MG, ATP5MK, ATP5PB, ATP5PD, ATP5PF, ATP5PO, ATP6V1A, ATP6V1B2, ATP6V1H, ATXN10, ATXN2L, AUP1, AURKB, BABAM1, BABAM2, BAG2, BAG4,
BAG5, BAG6, BASP1, BAX, BBC3, BCAP31, BCR, BEND5, BRCC3, BSG, BUB3, BZW1, BZW2, C18orf32, C1QBP, C3, CABLES1, CACNA1I, CAD, CALM1, CALML3, CALML5, CALR, CALU, CAMK2D,
CAMTA1, CAND1, CANX, CAP1, CAPN2, CAPZA1, CAPZB, CARD9, CARM1, CARS1, CAT, CBL, CBLB, CCDC124, CCDC47, CCDC85C, CCN1, CCT2, CCT3, CCT4, CCT5, CCT6A, CCT7, CCT8, CD2AP,
CD44, CDC37, CDC42EP1, CDC45, CDCP1, CDIPT, CDK1, CDSN, CEP44, CEPT1, CFB, CFD, CFH, CFL1, CHCHD1, CHCHD3, CHCHD6, CHD4, CHEK1, CHI3L1, CHKB, CHP1, CHTF18, CHTOP, CIZ1,
CKAP4, CKB, CLCA2, CLGN, CLIC1, CLINT1, CLN3, CLN5, CLN6, CLNS1A, CLPB, CLPP, CLPX, CLTA, CLTC, CLTCL1, CNOT1, CNOT10, CNOT11, CNOT3, COLGALT1, COPA, COPB1, COPB2, COPE,
COPG1, COPG2, COQ8A, CORO1C, CORO7, COX17, COX4I1, COX5A, COX6B1, COX6C, COX7A2, COX7B, COXFA4, CPAP, CPSF6, CPT1A, CPT2, CRB1, CROT, CS, CSDE1, CSE1L, CSK, CSNK2A1, CSNK2A2,
CSRP1, CST3, CSTA, CSTB, CSTF3, CTNNB1, CTNND1, CTPS1, CTPS2, CTTN, CUL1, CUL4A, CUL4B, CUL9, CYB5B, CYB5R3, CYC1, CYCS, CYFIP1, CYFIP2, CYP2C8, CYRIA, CYRIB, DAD1, DAP3,
DARS1, DAZAP1, DBT, DCAF1, DCC, DCD, DCTN2, DDB1, DDOST, DDX1, DDX17, DDX20, DDX28, DDX39A, DDX39B, DDX3X, DDX41, DDX5, DDX52, DDX6, DENND3, DERL1, DES, DGAT2L7P, DGKG,
DHCR24, DHCR7, DHRS7, DHRS7B, DHX15, DHX30, DHX8, DHX9, DIAPH1, DICER1, DIMT1, DIS3, DLAT, DLD, DLST, DMD, DNAJA1, DNAJA2, DNAJA3, DNAJA4, DNAJB1, DNAJB11, DNAJB6, DNAJC10, DNAJC11,
DNAJC7, DNAJC9, DNM1, DNM1L, DNM2, DNM3, DOCK4, DOCK5, DOCK7, DOCK8, DOK1, DPM1, DPYSL2, DSC1, DSG1, DSP, DYNC1H1, DYNC1I2, DYNC1LI1, DYNC1LI2, DYNC2H1, ECH1, ECI1, ECPAS, EEF1A1,
EEF1A2, EEF1B2, EEF1D, EEF1G, EEF2, EFTUD2, EGFR, EIF2B4, EIF2S1, EIF3B, EIF3D, EIF3E, EIF3F, EIF3H, EIF3I, EIF4A1, EIF4A2, EIF4B, EIF4ENIF1, EIF4G1, EIF4G3, EIF5A, EIF5A2, ELAVL1, ELMO2,
ELOB, ELOC, ELP1, EMD, EME1, ENO1, ENO2, EP400, EPHX1, EPRS1, EPS15L1, ERAL1, ERCC1, ERCC3, ERCC4, ERGIC3, ERH, ERLIN1, ERLIN2, ERO1A, ERP29, ERP44, ERRFI1, ESYT1, ESYT2,
ETFA, EWSR1, EXOC5, EXOC6, EXOSC2, F2, F7, F8, FABP5, FAF2, FAM162A, FAM186B, FAM91A1, FANCD2, FANCI, FAR1, FARS2, FASN, FASTKD1, FASTKD2, FAU, FBL, FBXO6, FBXW7, FBXW8,
FDFT1, FGA, FGD6, FH, FKBP10, FKBP8, FLAD1, FLG, FLG2, FLNA, FLNB, FLNC, FN1, FOXK1, FOXK2, FRS2, FSCN1, FUBP1, FUS, FYCO1, GAB1, GAB2, GABARAP, GABARAPL2, GABBR1,
GADD45GIP1, GALK1, GANAB, GAPDH, GAREM1, GAREM2, GARIN5B, GARS1, GART, GATAD2A, GCDH, GCN1, GEMIN4, GEMIN6, GFAP, GFPT1, GFPT2, GGH, GID8, GIGYF1, GIT1, GJC2, GLDC, GLO1, GLS,
GLUD1, GLUD2, GMDS, GMPS, GNA12, GNA13, GNAI2, GNAI3, GNAL, GNAO1, GNAS, GNAT3, GNB2, GNB3, GPI, GPT2, GRAP2, GRB2, GRK2, GRK3, GRPEL1, GRSF1, GRWD1, GSN, GSTP1,
GTF2I, GTF3C1, GTF3C2, GTF3C3, GTF3C4, GTF3C5, GTF3C6, GTPBP10, H1-2, H2AC4, H2BC13, H2BC21, HACD3, HACL2, HADHA, HADHB, HARS1, HARS2, HASPIN, HAT1, HAX1, HBA2, HDAC1, HDAC2, HDHD5,
HEATR1, HEATR3, HELLS, HERC2, HGS, HIGD1A, HK1, HM13, HNF4A, HNRNPA0, HNRNPA1, HNRNPA2B1, HNRNPA3, HNRNPAB, HNRNPC, HNRNPCL1, HNRNPD, HNRNPDL, HNRNPF, HNRNPH1, HNRNPH2, HNRNPH3, HNRNPK, HNRNPL, HNRNPM,
HNRNPR, HNRNPU, HNRNPUL1, HNRNPUL2, HP, HPX, HSD17B10, HSD17B12, HSP90AA1, HSP90AA2P, HSP90AA4P, HSP90AB1, HSP90AB2P, HSP90AB4P, HSP90B1, HSPA1B, HSPA1L, HSPA4, HSPA4L, HSPA5, HSPA6, HSPA7, HSPA8, HSPA9, HSPB1,
HSPBP1, HSPD1, HSPE1, HSPH1, HUNK, HUWE1, HYOU1, IARS1, IDH1, IDH2, IDH3A, IDH3B, IDH3G, IFIH1, IGDCC4, IGF2BP1, IGF2BP2, IGF2R, IGHA1, IGHG1, IGHM, IGKC, IGKV1-5, IGLC1, IKBIP,
IKBKB, IKBKG, ILF2, ILF3, ILKAP, IMMT, IMPDH2, INPPL1, IPO13, IPO4, IPO5, IPO7, IPO8, IPO9, IQCB1, IQGAP2, IQGAP3, IQSEC1, IRAK1, IRS1, IRS2, IRS4, ISCA1, ITGA2, ITGB1,
ITGB2, ITGB4, ITGB5, ITIH1, JAK1, JARID2, JUP, KARS1, KCNH2, KCNMA1, KCTD12, KDELR2, KEAP1, KHDRBS1, KHSRP, KIAA0232, KIF5A, KIF5B, KIF5C, KIRREL1, KLC1, KLHL12, KLK3, KPNA1, KPNA2,
KPNA3, KPNA4, KPNB1, KRT1, KRT10, KRT13, KRT14, KRT16, KRT18, KRT2, KRT24, KRT27, KRT3, KRT4, KRT5, KRT6A, KRT6B, KRT7, KRT71, KRT75, KRT76, KRT77, KRT78, KRT8, KRT84,
KRT9, KRTCAP2, KTN1, KYAT3, LAGE3, LAMP1, LANCL1, LARS1, LAT, LCP1, LDB3, LDHA, LDHB, LETM1, LGALS3BP, LMAN1, LMAN2, LMNA, LONP1, LPCAT1, LPCAT2, LRPPRC, LRRC4, LRRC47, LRRC8C,
LTV1, LUC7L, LUC7L2, LYPLAL1, LZTR1, M6PR, MAD2L1, MAGED1, MAGED2, MAIP1, MALSU1, MAP1A, MAP1B, MAP1LC3A, MAP1LC3B, MAP1S, MAP4, MAP4K3, MAP4K5, MAP7D1, MAPK1, MAPKAP1, MARCKS, MARS1, MAT2A,
MATR3, MAX, MBD3, MCAT, MCCC2, MCM2, MCM3, MCM4, MCM6, MCM7, MCU, MDH2, ME2, MELK, METTL17, MGME1, MIA2, MICOS13, MICU1, MIF, MIMS1, MKLN1, MLF2, MLLT11, MMAB,
MMP2, MMS19, MMUT, MOGS, MOV10, MRM1, MRM3, MRPL1, MRPL10, MRPL11, MRPL12, MRPL13, MRPL14, MRPL15, MRPL16, MRPL17, MRPL18, MRPL19, MRPL2, MRPL20, MRPL21, MRPL22, MRPL24, MRPL27, MRPL28,
MRPL3, MRPL32, MRPL37, MRPL39, MRPL4, MRPL40, MRPL41, MRPL43, MRPL44, MRPL46, MRPL47, MRPL48, MRPL49, MRPL50, MRPL51, MRPL53, MRPL54, MRPL55, MRPL58, MRPL9, MRPS10, MRPS11, MRPS14, MRPS15, MRPS16,
MRPS17, MRPS18A, MRPS18B, MRPS2, MRPS21, MRPS22, MRPS23, MRPS24, MRPS25, MRPS26, MRPS27, MRPS28, MRPS30, MRPS31, MRPS34, MRPS35, MRPS5, MRPS6, MRPS7, MRPS9, MRRF, MSH2, MSH3, MSH6, MTA1,
MTA2, MTAP, MTG1, MTHFD1, MTHFD1L, MTHFD2, MTIF2, MTPAP, MTRES1, MUS81, MYBBP1A, MYC, MYCBP, MYCBP2, MYDGF, MYH11, MYH9, MYL4, MYL6, MYLK3, MYO1B, MYO1C, MYO1E, MYO1F, MYO5C,
MYO9A, MYO9B, NACA, NAP1L1, NCAPD3, NCAPG, NCKAP1, NCKAP1L, NCOA3, NCOA5, NCSTN, NDUFA13, NDUFA5, NDUFA8, NDUFA9, NDUFAF3, NDUFAF4, NDUFS1, NDUFS2, NDUFS3, NDUFS7, NDUFS8, NDUFV1, NEK1, NEK9,
NFKB1, NGRN, NIBAN1, NIPSNAP1, NIPSNAP2, NISCH, NLRC4, NMD3, NME1, NME2P1, NME4, NOA1, NOMO1, NOMO3, NONO, NOP56, NPHS1, NPM1, NRDC, NSF, NSMAF, NSUN4, NUCLEOLIN, NUDT1, NUDT21,
NUP133, NUP153, NUP155, NUP205, NUP210, NUP214, NUP50, NUP88, NUP93, OAT, OBSL1, ODR4, OGDH, OGDHL, OLA1, ONECUT1, OPLAH, OR2T6, OR3A2, OR8D2, OSBPL8, OSGEP, OTOP2, OTULINL, OXA1L,
P4HA1, P4HB, PABPC1, PABPC3, PABPC4, PAGR1, PAICS, PALB2, PARK7, PARP1, PARS2, PBDC1, PCBP1, PCBP2, PCCB, PCDH1, PCED1B, PCMT1, PCNA, PCYOX1, PDCD1, PDCD6, PDCD6IP, PDE4B, PDHA1,
PDHB, PDIA3, PDIA4, PDIA6, PDK3, PDXK, PDZRN4, PEF1, PEG3, PELO, PF4V1, PFKL, PFKP, PFN1, PGAM1, PGAM5, PGK1, PGRMC1, PGRMC2, PHB1, PHB2, PHC3, PHGDH, PI4KA, PIK3AP1,
PIK3C2B, PIK3CA, PIK3CB, PIK3R1, PIK3R2, PIK3R3, PKM, PLA2G4F, PLAA, PLAG1, PLCG1, PLEC, PLIN3, PLK1, PLOD1, PLOD3, PLS1, PLS3, PMPCA, PMPCB, PNKD, PNPT1, POFUT2, POLD1, POLDIP2,
POLE, POLR2A, POLR2B, POLR2H, POLRMT, PPA1, PPA2, PPBP, PPIA, PPIB, PPIF, PPM1B, PPP1CA, PPP1CB, PPP1CC, PPP2CA, PPP2CB, PPP2R1A, PPP2R1B, PPP2R2A, PPP2R3A, PPP2R5C, PPP2R5E, PPP5C, PPP6C,
PPP6R3, PPT1, PRDX1, PRDX2, PRDX3, PRDX4, PRDX5, PRDX6, PRKACA, PRKACB, PRKAG1, PRKAR2A, PRKCD, PRKCI, PRKDC, PRKN, PRMT1, PRMT5, PRORP, PRPF38B, PRPF39, PRPF6, PRPF8, PRR4, PRSS1,
PRSS3, PSMA1, PSMA2, PSMA3, PSMA4, PSMA5, PSMA6, PSMA7, PSMB1, PSMB2, PSMB3, PSMB4, PSMB5, PSMC1, PSMC2, PSMC3, PSMC4, PSMC5, PSMC6, PSMD1, PSMD11, PSMD12, PSMD13, PSMD14, PSMD2,
PSMD3, PSMD4, PSMD6, PSMD7, PSME3, PSME4, PSTPIP2, PTBP1, PTCD1, PTCD3, PTGES2, PTGES3, PTK2B, PTPN1, PTPN11, PTPN12, PTPN14, PTPN18, PTPRJ, PTRH2, PTS, PURA, PUS1, PUSL1, PYCR2,
QARS, QPCTL, QTRT2, RAB10, RAB11A, RAB14, RAB1B, RAB21, RAB2A, RAB2B, RAB5C, RAB6A, RAB7A, RAD23A, RADIL, RAF1, RAN, RANBP1, RANBP2, RANBP3, RANBP9, RANGAP1, RARS1, RARS2, RASSF1,
RASSF5, RBBP4, RBBP6, RBBP7, RBFA, RBM10, RBM12B, RBM14, RBM15, RBM15B, RBM22, RBM3, RBM39, RBMX, RBMXL2, RCBTB1, RCC1L, RCC2, RCN2, RESF1, RFC2, RFC3, RFC5, RFT1, RHBDD2,
RHOC, RLF, RNGTT, RNH1, RNPEP, RNPS1, RPL11, RPL12, RPL13, RPL14, RPL15, RPL17, RPL18, RPL18A, RPL19, RPL21, RPL22, RPL23, RPL23A, RPL24, RPL26, RPL27, RPL27A, RPL29, RPL3,
RPL31, RPL35, RPL36, RPL38, RPL4, RPL5, RPL6, RPL7, RPL8, RPLP0, RPLP1, RPLP2, RPN1, RPN2, RPP30, RPS10P5, RPS12, RPS13, RPS14, RPS16, RPS17, RPS18, RPS2, RPS20, RPS25,
RPS26, RPS27, RPS27L, RPS28, RPS3, RPS3A, RPS4X, RPS5, RPS6, RPS6KA1, RPS6KA2, RPS6KA3, RPS7, RPS8, RPS9, RPSA, RPTN, RPUSD3, RPUSD4, RRM1, RRP1, RTCB, RTN4, RUVBL1, RUVBL2,
RYR2, S100A10, S100A11, S100A2, S100A8, S100A9, SACM1L, SACS, SAFB, SAFB2, SAMHD1, SARS1, SARS2, SART3, SCAF1, SCAMP3, SCCPDH, SCFD2, SCN5A, SCO1, SCO2, SCYL1, SDF2L1, SDF4, SDHA,
SEC22B, SEC23A, SEC23B, SEC24B, SEC24C, SEC61A1, SEC61B, SEC63, SEH1L, SERBP1, SERPINA1, SERPINB4, SERPINB5, SERPINB8, SERPING1, SERPINH1, SET, SETX, SF3A1, SF3B3, SFN, SFPQ, SFXN1, SFXN3, SFXN4,
SGO2, SH2D5, SH3BP1, SH3BP5, SH3PXD2A, SH3PXD2B, SHC1, SHMT1, SHMT2, SHOC2, SIRPA, SIRT1, SIRT7, SKP1, SLA2, SLAIN2, SLC16A1, SLC1A5, SLC25A1, SLC25A10, SLC25A11, SLC25A12, SLC25A18, SLC25A19, SLC25A21,
SLC25A22, SLC25A24, SLC25A3, SLC25A33, SLC25A4, SLC25A5, SLC25A6, SLC2A1, SLC37A4, SLC39A7, SLC3A2, SLC7A5, SLC7A9, SLC9A8, SLIRP, SLIT2, SLX1B, SLX4, SLX4IP, SMARCA5, SMARCB1, SMARCC1, SMARCC2, SMC2, SMC3,
SMC4, SMN2, SNRNP200, SNRPB, SNRPC, SNRPD1, SNRPD2, SNRPD3, SNRPE, SNRPF, SNRPG, SNX18, SORBS3, SOS1, SOS2, SPAST, SPATA31A7, SPINDOC, SPTAN1, SPTBN1, SPTLC1, SQOR, SQSTM1, SRP9, SRPRA,
SRPRB, SRPX, SRRM2, SRRT, SRSF1, SRSF10, SRSF2, SRSF3, SRSF4, SRSF7, SRSF9, SSB, SSBP1, SSR1, SSR3, SSR4, ST13, STAMBP, STAT1, STAT2, STAT3, STIP1, STK3, STK4, STOML2,
STRAP, STRBP, STT3A, STUB1, STXBP2, SUCLA2, SUCLG1, SUMO2, SUN2, SUPV3L1, SURF4, SV2A, SYNCRIP, SYNGR1, SYNJ1, SYNJ2BP, TAB1, TACSTD2, TAF15, TAGLN2, TARBP2, TARDBP, TARS1, TARS2, TCP1,
TEC, TECR, TEFM, TERF2, TERF2IP, TF, TFAM, TFB1M, TFG, TFRC, TGM3, THNSL1, THOC2, THOC6, THRAP3, TIA1, TIAL1, TIAM1, TIMM10, TIMM13, TIMM17B, TIMM21, TIMM23, TIMM44, TIMM50,
TIMM9, TIMMDC1, TIPRL, TLN2, TM9SF2, TMED10, TMED2, TMEM109, TMEM160, TMEM205, TMEM33, TMLHE, TMPO, TMX1, TMX3, TNKS, TNPO1, TNPO2, TNPO3, TNRC6A, TNRC6B, TNS2, TOMM22, TOMM70, TOP1,
TOP2A, TP53, TPI1, TPM1, TPM3, TPM4, TPP1, TPR, TRA2A, TRAFD1, TRAP1, TRAPPC11, TRIM21, TRIM28, TRIM41, TRIP13, TRMT10C, TRMT1L, TRRAP, TRUB2, TSC22D1, TSG101, TTC1, TTC27, TTC28,
TTN, TTPAL, TTR, TTYH2, TUBA1A, TUBA1B, TUBA1C, TUBA3C, TUBA4A, TUBAL3, TUBB, TUBB1, TUBB2A, TUBB2B, TUBB3, TUBB4A, TUBB4B, TUBB6, TUBB8, TUBG1, TUBGCP2, TUFM, TWNK, TXN, TXNDC5,
U2AF2, U2SURP, UBA1, UBA52, UBA7, UBC, UBD, UBE2C, UBE2L3, UBE2O, UBE2S, UBE3C, UBR2, UBR5, UBXN1, UFL1, UGGT2, UIMC1, UMPS, UQCRC1, UQCRC2, UQCRFS1, USP15, USP50, USP7,
VAMP3, VAPA, VARS1, VARS2, VAT1, VAV3, VCP, VDAC1, VDAC2, VDAC3, VIM, VPS35, VPS4A, VPS4B, WASHC5, WASL, WDR44, WDR48, WDR6, WDR77, WIPF1, WIPF2, WIPF3, XPNPEP3, XPO1,
XPO4, XPO5, XPO7, XPOT, XRCC4, XRCC5, XRCC6, XRN1, XRN2, YAE1, YARS2, YBX1, YBX3, YLPM1, YME1L1, YWHAB, YWHAE, YWHAG, YWHAH, YWHAQ, YWHAZ, ZCCHC8, ZMPSTE24, ZNF121, ZNF207,
ZNF232, ZNF281, ZNF292, ZNF326, ZNF638, ZNG1F, ZWILCH, ZYX
